Organism: Mus musculus
Source: Mouse Genome Informatics, Mammalian Phenotype annotations of single-gene genotypes

Genes whose perturbation gives this phenotype (26):
- Atp6ap2 (ATPase, H+ transporting, lysosomal accessory protein 2): Atp6ap2<em1Nira>/Y PMID:33890822
- Cav1 (caveolin 1, caveolae protein): Cav1<tm1Krc>/Cav1<tm1Krc> PMID:12177436
- Ckm (creatine kinase, muscle): Ckm<tm1Bew>/Ckm<tm1Bew> PMID:15639481
- Cox7a1 (cytochrome c oxidase subunit 7A1): Cox7a1<tm1Hutt>/Cox7a1<tm1Hutt> PMID:22119795
- Csrp3 (cysteine and glycine-rich protein 3): Csrp3<tm1.1Rkn>/Csrp3<tm1.1Rkn> PMID:20044516; Csrp3<tm1.1Kage>/Csrp3<tm1.1Kage> PMID:30048712
- Cyp2j5 (cytochrome P450, family 2, subfamily j, polypeptide 5): Cyp2j5<tm1Dcz>/Cyp2j5<tm1Dcz> PMID:18716027
- Des (desmin): Des<tm1Cba>/Des<tm1Cba> PMID:11827695
- Epo (erythropoietin): Epo<Tg(TAg/Epo)134.3LCPjr>/Epo<Tg(TAg/Epo)134.3LCPjr> PMID:15878311
- Fitm1 (fat storage-inducing transmembrane protein 1): Fitm1<tm1Nani>/Fitm1<tm1Nani> PMID:30923760
- Fkbp1b (FK506 binding protein 1b): Fkbp1b<tm1Syf>/Fkbp1b<tm1Syf> PMID:11907581
- Gata5 (GATA binding protein 5): Gata5<tm1.2Nemr>/Gata5<tm1.2Nemr> PMID:21633169
- Itgb3 (integrin beta 3): Itgb3<tm1Hyn>/Itgb3<tm1Hyn> PMID:17184791; Itgb3<tm1Hyn>/Itgb3<+> PMID:17184791
- Ldb3 (LIM domain binding 3): Ldb3<tm6.2Chen>/Ldb3<tm6.2Chen> PMID:21303826
- Mir503hg (Mir503, Mir351, and Mir322 host gene): Mir503hg<em1Jina>/Mir503hg<em1Jina> PMID:36929003
- Mlip (muscular LMNA-interacting protein): Mlip<tm1.1(cre)Dzw>/Mlip<tm1.1(cre)Dzw> PMID:26436652
- Mylk3 (myosin light chain kinase 3): Mylk3<tm1Jtst>/Mylk3<tm1Jtst> PMID:20943660
- Ncor1 (nuclear receptor co-repressor 1): Ncor1<tm1.1Anh>/Ncor1<tm1.1Anh> PMID:21239618
- Ndufs6 (NADH:ubiquinone oxidoreductase core subunit S6): Ndufs6<Gt(AR0138)Wtsi>/Ndufs6<Gt(AR0138)Wtsi> PMID:22474353
- Nedd4l (neural precursor cell expressed, developmentally down-regulated gene 4-like): Nedd4l<tm1.2Blyg>/Nedd4l<tm1.2Blyg> PMID:18524855
- Pla2g4a (phospholipase A2, group IVA (cytosolic, calcium-dependent)): Pla2g4a<tm1Jvb>/Pla2g4a<tm1Jvb> PMID:12808451
- Pnpla2 (patatin-like phospholipase domain containing 2): Pnpla2<tm1Rze>/Pnpla2<tm1Rze> PMID:21857651
- Smtn (smoothelin): Smtn<tm2Gve>/Smtn<tm2Gve> PMID:18678771
- Thbs4 (thrombospondin 4): Thbs4<tm1Dgen>/Thbs4<tm1Dgen> PMID:22362893
- Timp4 (tissue inhibitor of metalloproteinase 4): Timp4<tm1Vuo>/Timp4<tm1Vuo> PMID:20516072
- Ttn (titin): Ttn<tm2.1Mgot>/Ttn<tm2.1Mgot> PMID:19679835
- Vdr (vitamin D (1,25-dihydroxyvitamin D3) receptor): Vdr<tm1.2Sgcg>/Vdr<tm1.2Sgcg> PMID:21947295

Phenotype: increased heart left ventricle weight
greater than average weight of the heart left ventricle compared to the average for a particular population
Identifier: MP:0003915
Synonyms: increased left ventricle weight
Parent terms: is a increased heart left ventricle size; is a abnormal heart left ventricle weight
